Set: tryptic
Species: Homo sapiens
Database: Harmonizome dataset Phosphosite Textmining Biological Term Annotations
Set type: biological term
Association: protein-biological term associations by occurrence of biological term in abstracts of publications describing phosphosite on protein
Measurement: association by text-mining

Genes (219):
MUSK, PTPN5, MKNK1, RALBP1, IGF2R, PPP1R9B, DLG4, CDK3, TGM1, DSPP, CTNNA1, NPR1, HOXB6, AHSG, UBTF, SLC9A1, MLC1, RPS6KB1, PLIN1, RPLP2, MAP3K3, PLA2G4A, PDHA1, VIM, NPR2,
SHANK3, JUN, CDK2, MAP3K11, SLC12A2, DNM3, CNP, ACACA, PAK2, INSR, TYR, ARMC10, DYNC1I1, IGFBP5, CFL1, TP53, G3BP1, PITPNB, PYGM, AKT1, PLEC, ACO1, CTTN, PDIA3, TOP2A,
EIF2S1, MERTK, ACLY, WNK1, CSF1R, NCF4, FGFR1, SNAP91, SLC6A3, LCAT, CTPS1, PKN1, NOS3, MAPK1, NCF2, RPS6, CHRNA7, PSTPIP1, CAMK2A, CNN3, CREB1, FABP3, PFKFB2, MAPT, EIF4E,
GAST, F5, CNN1, EGFR, EIF2AK1, MAPK3, CSNK2A2, APPL1, BCKDHA, GSK3B, LCN1, HMGN1, PDE5A, NR3C1, NKX2-5, IRS1, PLD1, SMAD4, HTN1, CSNK2A1, GH1, MYBL2, PFKL, PGR, SLC9A3,
LNPEP, H3-3A, RPLP1, KRT18, H1-1, DBI, PDC, LIPE, FSCN1, TH, PTK2, ZAP70, HRAS, RHO, MARCKS, CPT1A, COMT, PRL, GYS1, HMGN2, DUT, MYOD1, TMPO, PLG, NEFM,
ARHGAP35, SYK, GAP43, NUCLEOLIN, RARA, MYCN, MOS, ATP2B2, PLN, RXRA, PTPN1, DLG2, SLC4A1, FOS, HSPB1, PAH, GLUL, MYL12B, SYT1, H1-2, KDR, EEF2, ABCB1, LMNB1, ERBB2,
PTPN6, GABRB1, IL2RA, PDE3A, GJA1, PIK3R1, PPP1R9A, LCP1, HSF1, STMN1, NRIP1, SRSF10, RB1, STARD10, BCR, ABL1, GNMT, TGFBR2, CTNND1, RAF1, FLT3, LMNB2, GNAT1, MET, GP1BB,
EEF2K, SMN1, CDC25C, SNAP23, TAL1, AR, DCX, ADAM17, ESR1, APP, GNAI2, IGFBP2, CORO1B, NCF1, CD3G, GABRG2, RASA1, SYN1, DNM2, MDM2, SYNGAP1, CANX, BCL2, CDK1, CAD,
ETS1, GJA8, MAP3K8, CAMKK1, CSN1S1, PRKD1, MYH9, CRKL, KSR1, LCK, TFRC, MAP2K1, EMD, DNM1, PECAM1, SRC, PDE3B, CAV1, CAMK2B
